# GOBP_REGULATION_OF_PROTEIN_LOCALIZATION_TO_CHROMATIN

Organism: Mus musculus
Source: MSigDB 2026.2.Mm, GO biological process

regulation of protein localization to chromatin

Members (13):
Aurkb Cdk2 Cdk9 Jak2 Pias4 Prkaca Rnf4 Setd2 Sirt6 Spi1 Vcp Vcpip1 Vrk1

Exact source: GO:1905634
